Organism: Homo sapiens
Source: LncTarD

Targets, other relation (1):
- PFKFB2 (6-phosphofructo-2-kinase/fructose-2,6-biphosphatase 2): Ovarian cancer, interact with protein, cell metastasis(+);cancer progression(+); PMID 28087599

Regulator (lncRNA or gene): LINC00092 (long independently transcribed non-coding RNA 92)
